Organism: Homo sapiens
Source: MSigDB 2026.2.Hs, GO biological process

Members (12):
BTK, CCR7, FCGR2B, FUT7, HLA-E, MIR302E, NPY, NPY5R, PARK7, PLA2G2D, SELENOS, ZP3

Gene list: GOBP_REGULATION_OF_ACUTE_INFLAMMATORY_RESPONSE_TO_ANTIGENIC_STIMULUS
regulation of acute inflammatory response to antigenic stimulus
Exact source: GO:0002864
